Organism: Xenopus laevis
Source: Gene Ontology annotations
Aspect: molecular function
Evidence codes: IEA electronic annotation

Genes annotated directly: enables, IEA (4):
- alg1.L (ALG1, chitobiosyldiphosphodolichol beta-mannosyltransferase L homeolog)
- alg3.S
- pomt2.L (protein-O-mannosyltransferase 2 L homeolog)
- pomt1.S (protein-O-mannosyltransferase 1 S homeolog)

Further genes annotated to more specific terms (14):
alg11.L alg11.S alg12.L alg2.L dpm1.L dpm1.S pigm.L qtman.S tmtc1.L tmtc1.S tmtc2.L tmtc2.S tmtc3.L tmtc4.L

GO term: mannosyltransferase activity
Catalysis of the transfer of a mannosyl group to an acceptor molecule, typically another carbohydrate or a lipid.
Identifier: GO:0000030
Parent terms: is a hexosyltransferase activity
Child terms with annotated genes: alpha-1,6-mannosyltransferase activity (2); alpha-1,2-mannosyltransferase activity (2); alpha-1,3-mannosyltransferase activity (2); dolichyl-phosphate-mannose-protein mannosyltransferase activity (8); GPI mannosyltransferase activity (1); dolichyl-phosphate beta-D-mannosyltransferase activity (2); tRNA-queuosine(34) beta-mannosyltransferase activity (1); beta-1,4-mannosyltransferase activity (1); alpha-1,4-mannosyltransferase activity (1); GlcNAc(2)-PP-Dol mannosyltransferase activity (6)
